GO term: positive regulation of neurotransmitter secretion
Species: Homo sapiens
Database: Gene Ontology annotations
Description: Any process that activates or increases the frequency, rate or extent of the regulated release of a neurotransmitter.
Identifier: GO:0001956
Synonyms: up regulation of neurotransmitter secretion; up-regulation of neurotransmitter secretion; upregulation of neurotransmitter secretion
Parent terms: is a regulation of neurotransmitter secretion; is a positive regulation of synaptic transmission; is a positive regulation of neurotransmitter transport; is a positive regulation of secretion by cell
Regulates: positively regulates neurotransmitter secretion
Child terms with annotated genes: positive regulation of acetylcholine secretion, neurotransmission (3); positive regulation of glutamate secretion, neurotransmission (4); positive regulation of spontaneous neurotransmitter secretion (1); positive regulation of synaptic vesicle exocytosis (5)
Aspect: biological process
Evidence codes: IBA biological aspect of ancestor; IEA electronic annotation; IMP mutant phenotype; ISS sequence or structural similarity

Genes annotated directly (8):
- BAIAP3 (BAI1 associated protein 3): involved in, IMP PMID:28626000; IBA
- BGLAP (bone gamma-carboxyglutamate protein): involved in, ISS; ISS PMID:24074871
- DTNBP1 (dystrobrevin binding protein 1): involved in, ISS
- GPER1 (G protein-coupled estrogen receptor 1): involved in, ISS
- GPR158 (G protein-coupled receptor 158): involved in, ISS; IEA
- MICU3 (mitochondrial calcium uptake 3): acts upstream of positive effect, ISS
- STX1A (syntaxin 1A): involved in, IEA
- STX1B (syntaxin 1B): involved in, ISS (occurs in hippocampal neuron); IEA

Further genes annotated to more specific terms (11):
ADORA2A, CACNA1B, KMO, NLGN1, PPP3CA, RAB3GAP1, SLC18A3, SLC4A8, STXBP1, SYT1, TACR2
